Gene list: PMC5706502 F5
Species: Homo sapiens
Database: Enrichr library PFOCR Pathways 2023
Study: PMC5706502
Set type: genes read from a pathway figure of a published paper
Resource: https://pfocr.wikipathways.org/

Genes (10):
ATG13, DEPTOR, IGF1R, IRS1, LAMTOR3, MTOR, PDK1, PTEN, RHEB, TSC2
